regulation of cell size
Homo sapiens, Harmonizome dataset GO Biological Process Annotations 2023

Any process that modulates the size of a cell. (Gene Ontology, GO_0008361)

Link: http://amigo.geneontology.org/amigo/term/GO_0008361
Set type: biological process
Association: gene-biological process associations from curated gene annotations
Measurement: association by literature curation

Genes (26):
RAC1, NHERF1, MTPN, PTEN, LAMTOR5, VAV2, CAV3, MSN, PLEK, RARG, RAP1GAP2, RHOA, DEPTOR, LAMTOR4, VAV3, EDN1, VAV1, PRR16, AKT1S1, RPTOR, ARHGAP5, EZR, ARHGAP35, RDX, LARS1,
MTOR
